Organism: Homo sapiens
Source: Enrichr library DisGeNET
Set type: genes associated with a disease
Resource: https://www.disgenet.org

Genes (65):
- ABCC8 (ATP binding cassette subfamily C member 8)
- AFP (alpha fetoprotein)
- AMER1 (APC membrane recruitment protein 1)
- ASAH1 (N-acylsphingosine amidohydrolase 1)
- CALCA (calcitonin related polypeptide alpha)
- CD81 (CD81 molecule)
- CDKN1C (cyclin dependent kinase inhibitor 1C)
- CDKN3 (cyclin dependent kinase inhibitor 3)
- CEND1 (cell cycle exit and neuronal differentiation 1)
- CIB2 (calcium and integrin binding family member 2)
- CISH (cytokine inducible SH2 containing protein)
- CMTR1 (cap methyltransferase 1)
- CTCF (CCCTC-binding factor)
- DEL11P13 (Wilms tumor, aniridia, genitourinary anomalies and mental retardation syndrome)
- DLK1 (delta like non-canonical Notch ligand 1)
- DNMT1 (DNA methyltransferase 1)
- ELN (elastin)
- FRA18C (fragile site, aphidicolin type, common, fra(18)(q22.2))
- GNAS (GNAS complex locus)
- GPC3 (glypican 3)
- GTF2I (general transcription factor IIi)
- H19 (H19 imprinted maternally expressed transcript)
- H19-ICR
- HRAS (HRas proto-oncogene, GTPase)
- ICR1
- IGF1 (insulin like growth factor 1)
- IGF1R (insulin like growth factor 1 receptor)
- IGF2 (insulin like growth factor 2)
- IGF2R (insulin like growth factor 2 receptor)
- KCNQ1 (potassium voltage-gated channel subfamily Q member 1)
- KCNQ1OT1 (KCNQ1 opposite strand/antisense transcript 1)
- MYOD1 (myogenic differentiation 1)
- NLRP2 (NLR family pyrin domain containing 2)
- NLRP7 (NLR family pyrin domain containing 7)
- NSD1 (nuclear receptor binding SET domain protein 1)
- PAX6 (paired box 6)
- PCNA (proliferating cell nuclear antigen)
- PHPT1 (phosphohistidine phosphatase 1)
- PLAGL1 (PLAG1 like zinc finger 1)
- PLXNA2 (plexin A2)
- POU5F1 (POU class 5 homeobox 1)
- RSS
- S100A8 (S100 calcium binding protein A8)
- SLC67A1 (solute carrier family 67 member 1)
- SMAD3 (SMAD family member 3)
- SMS (spermine synthase)
- SNRPN (small nuclear ribonucleoprotein polypeptide N)
- SOX2 (SRY-box transcription factor 2)
- SOX3 (SRY-box transcription factor 3)
- SPTBN1 (spectrin beta, non-erythrocytic 1)
- TBPL1 (TATA-box binding protein like 1)
- TERT (telomerase reverse transcriptase)
- TFPI (tissue factor pathway inhibitor)
- TGM1 (transglutaminase 1)
- TP53 (tumor protein p53)
- TRPM1 (transient receptor potential cation channel subfamily M member 1)
- TRPM5 (transient receptor potential cation channel subfamily M member 5)
- TSC1 (TSC complex subunit 1)
- TYRP1 (tyrosinase related protein 1)
- UROD (uroporphyrinogen decarboxylase)
- WDR20 (WD repeat domain 20)
- WT1 (WT1 transcription factor)
- ZACN (zinc activated ion channel)
- ZFP57 (ZFP57 zinc finger protein)
- ZNF215 (zinc finger protein 215)

Gene list: Beckwith-Wiedemann Syndrome
